Alpha carbonic anhydrase
Homo sapiens, Harmonizome dataset InterPro Predicted Protein Domain Annotations

Link: https://www.ebi.ac.uk/interpro/entry/IPR001148
Set type: protein domain
Association: protein-protein domain associations by sequence similarity to domain signatures
Measurement: association by computational motif search

Genes (17):
CA1, CA10, CA11, CA12, CA13, CA14, CA2, CA3, CA4, CA5A, CA5B, CA6, CA7, CA8, CA9, PTPRG, PTPRZ1
